Organism: Homo sapiens
Source: GenCC gene-disease validity submissions

Genes (1):
- GPX4 (glutathione peroxidase 4): moderate (autosomal recessive, Ambry Genetics); strong (autosomal recessive, Labcorp Genetics (formerly Invitae)) PMID:24706940 PMID:25313597; supportive (autosomal recessive, Orphanet) PMID:24706940; strong (autosomal recessive, G2P) PMID:24706940; 1 more

Disease: spondylometaphyseal dysplasia, Sedaghatian type
Identifier: MONDO:0009593
